adrenergic beta receptor agonist and beta-blocker pharmacodynamics pathway
Rattus norvegicus, Rat Genome Database Pathway Ontology annotations

The pathway of beta adrenergic drug-target interactions and of the biochemical or physiological responses to drug. The beta-agonists are used to stimulate while the beta-blockers are used to inhibit the action of adrenergic beta receptors, as necessary. Adrenergic beta receptors are G-protein coupled receptors that in response to epinephrine or norepinephrine elicit various sympathetic responses important for proper cardiac function and in the case of beta2 receptor, smooth muscle relaxation and bronchodilation. Genetic variations can cause differences in the response of the organism to the drug.

Identifier: PW:0000801
Parent terms: is a adrenergic beta receptor drug pathway - beta-agonist and beta-blocker
Evidence codes: ISO sequence orthology

Genes annotated directly (2):
- Adrb1 (adrenoceptor beta 1): ISO from SMPDB; ISO PMID:19127141
- Adrb2 (adrenoceptor beta 2): ISO PMID:18426615; ISO PMID:19127141

Genes annotated directly: ISO from SMPDB (58):
- Kcne2 (potassium voltage-gated channel subfamily E regulatory subunit 2)
- Pln (phospholamban)
- Fxyd2 (FXYD domain-containing ion transport regulator 2)
- Atp1a2 (ATPase Na+/K+ transporting subunit alpha 2)
- Kcne1 (potassium voltage-gated channel subfamily E regulatory subunit 1)
- Dlg1 (discs large MAGUK scaffold protein 1)
- Cacna1h (calcium voltage-gated channel subunit alpha1 H)
- Scn5a (sodium voltage-gated channel alpha subunit 5)
- Atp1a3 (ATPase Na+/K+ transporting subunit alpha 3)
- Tnnt1 (troponin T1, slow skeletal type)
- Atp1a4 (ATPase Na+/K+ transporting subunit alpha 4)
- Prkaca (protein kinase cAMP-activated catalytic subunit alpha)
- Abcc8 (ATP binding cassette subfamily C member 8)
- Kcna5 (potassium voltage-gated channel subfamily A member 5)
- Kcnj2 (potassium inwardly-rectifying channel, subfamily J, member 2)
- Snta1 (syntrophin, alpha 1)
- Abcc9 (ATP binding cassette subfamily C member 9)
- Tnni3 (troponin I3, cardiac type)
- Kcnj11 (potassium inwardly-rectifying channel, subfamily J, member 11)
- Tnni1 (troponin I1, slow skeletal type)
- Kcnj5 (potassium inwardly-rectifying channel, subfamily J, member 5)
- Tnnc1 (troponin C1, slow skeletal and cardiac type)
- Cacna1c (calcium voltage-gated channel subunit alpha1 C)
- Kcnj4 (potassium inwardly-rectifying channel, subfamily J, member 4)
- Atp1b1 (ATPase Na+/K+ transporting subunit beta 1)
- Kcnj3 (potassium inwardly-rectifying channel, subfamily J, member 3)
- Tnnt2 (troponin T2, cardiac type)
- Cacna2d2 (calcium voltage-gated channel auxiliary subunit alpha2delta 2)
- Kcnip2 (potassium voltage-gated channel interacting protein 2)
- Itpr1 (inositol 1,4,5-trisphosphate receptor, type 1)
- Plcb1 (phospholipase C beta 1)
- Kcnh2 (potassium voltage-gated channel subfamily H member 2)
- Cacna1g (calcium voltage-gated channel subunit alpha1 G)
- Prkar1a (protein kinase cAMP-dependent type I regulatory subunit alpha)
- Kcnd3 (potassium voltage-gated channel subfamily D member 3)
- Atp1b2 (ATPase Na+/K+ transporting subunit beta 2)
- Tnni2 (troponin I2, fast skeletal type)
- Agtr1a (angiotensin II receptor, type 1a)
- Atp1a1 (ATPase Na+/K+ transporting subunit alpha 1)
- Tnnc2 (troponin C2, fast skeletal type)
- Tnnt3 (troponin T3, fast skeletal type)
- Atp2a2 (ATPase sarcoplasmic/endoplasmic reticulum Ca2+ transporting 2)
- Calm1 (calmodulin 1)
- Atp1b4 (ATPase Na+/K+ transporting family member beta 4)
- Sntb2 (syntrophin, beta 2)
- Kcnj8 (potassium inwardly-rectifying channel, subfamily J, member 8)
- Slc8a1 (solute carrier family 8 member A1)
- Tpm1 (tropomyosin 1)
- Chrm2 (cholinergic receptor, muscarinic 2)
- Cacnb1 (calcium voltage-gated channel auxiliary subunit beta 1)
- Kcnq1 (potassium voltage-gated channel subfamily Q member 1)
- Hcn4 (hyperpolarization activated cyclic nucleotide-gated potassium channel 4)
- Mylk (myosin light chain kinase)
- Sntb1 (syntrophin, beta 1)
- Tpm2 (tropomyosin 2)
- Kcnk1 (potassium two pore domain channel subfamily K member 1)
- Atp1b3 (ATPase Na+/K+ transporting subunit beta 3)
- Ryr2 (ryanodine receptor 2)
